mitochondrial DNA depletion syndrome 1
Xenopus laevis, Alliance of Genome Resources disease annotations

A mitochondrial DNA depletion syndrome that is characterized by onset between the second and fifth decades of life of ptosis, progressive external ophthalmoplegia, gastrointestinal dysmotility, cachexia, diffuse leukoencephalopathy, peripheral neuropathy, and mitochondrial dysfunction, and has material basis in homozygous or compound heterozygous mutation in the nuclear-encoded thymidine phosphorylase gene (TYMP) on chromosome 22q13.

Identifier: DOID:0080119
Synonyms: mitochondrial DNA depletion syndrome 1 (MNGIE type); MITOCHONDRIAL NEUROGASTROINTESTINAL ENCEPHALOMYOPATHY; mitochondrial neurogastrointestinal encephalopathy syndrome, TYMP-related; MNGIE, TYMP-related; MTDPS1
Parent terms: is a autosomal recessive disease; is a Mitochondrial DNA Depletion Syndrome, MNGIE Type
Evidence codes: IEA electronic annotation

Associated genes (1):
- tymp.L (thymidine phosphorylase L homeolog): implicated via orthology, IEA based on TYMP (Hsa)
